Phenotype: Increased serum bile acid concentration during pregnancy
Species: Homo sapiens
Database: Human Phenotype Ontology gene annotations
Identifier: HP:0200150
Parent terms: is a Increased serum bile acid concentration

Genes with this phenotype in their diseases (2):
- ABCB4 (ATP binding cassette subfamily B member 4): cholestasis, intrahepatic, of pregnancy, 3 (OMIM:614972)
- ATP8B1 (ATPase phospholipid transporting 8B1): cholestasis, intrahepatic, of pregnancy, 1 (OMIM:147480)
